Organism: Canis lupus familiaris
Source: Gene Ontology annotations
Aspect: biological process
Evidence codes: IEA electronic annotation

Genes annotated directly (1):
- SACK1H (scaffolding CK1 anchoring protein H): involved in, IEA

Further genes annotated to more specific terms (39):
NUDCD3, ABL1, SEH1L, HOOK3, A0A8I3P3I5, DIAPH1, CHAMP1, KLHL21, PIBF1, FILIP1, KIAA0753, LUZP1, KIF20B, LOC102152698, GAS2L2, STIL, FILIP1L, LOC100682736, C2CD3, CEP131, CTTNBP2NL, SPAG5, USH1C, GAS2L1, MAPRE3,
STK3, CEP250, PCM1, MAPRE1, A0A8I3MHE3, SACK1D, A0A8I3MRE1, CEP350, A0A8I3NPG2, MID1, CCDC14, LRRC45, MID2, CEP78

GO term: protein localization to cytoskeleton
A process in which a protein is transported to, or maintained in, a location within the cytoskeleton.
Identifier: GO:0044380
Synonyms: protein localisation to cytoskeleton
Parent terms: is a protein localization to organelle
Child terms with annotated genes: chromosome passenger complex localization to spindle midzone (1); protein localization to microtubule cytoskeleton (33); protein localization to actin cytoskeleton (5)
